cardiolipin biosynthetic process
Danio rerio, Gene Ontology annotations

The chemical reactions and pathways resulting in the formation of cardiolipin, 1,3-bis(3-phosphatidyl)glycerol.

Identifier: GO:0032049
Parent terms: is a phosphatidylglycerol biosynthetic process; is a cardiolipin metabolic process
Aspect: biological process
Evidence codes: IBA biological aspect of ancestor; IEA electronic annotation; ISS sequence or structural similarity

Genes annotated directly (2):
- pgs1 (phosphatidylglycerophosphate synthase 1): involved in, IEA; IBA
- tamm41 (TAM41 mitochondrial translocator assembly and maintenance homolog): involved in, IEA; ISS; IBA
